Organism: Homo sapiens
Source: Gene Ontology annotations
Aspect: molecular function
Evidence codes: EXP inferred from experiment; IBA biological aspect of ancestor; IDA direct assay; IEA electronic annotation

Genes annotated directly (8):
- DHX9: enables, IDA PMID:1537828; IDA PMID:21561811
- SKIC2 (SKI2 subunit of superkiller complex): enables, IDA PMID:35120588
- YTHDC2 (YTH N6-methyladenosine RNA binding protein C2): enables, IDA PMID:29033321; IEA
- DHX40: enables, IBA
- SUPV3L1: enables, EXP PMID:15096047; EXP PMID:19509288; IDA PMID:19509288; EXP PMID:35481630
- HELZ2: enables, IEA
- DHX38: enables, IBA
- AQR (aquarius intron-binding spliceosomal factor): enables, IDA PMID:25599396

Complexes and other annotated entities (3):
- Intron-binding complex: enables, IDA PMID:25599396
- Mitochondrial degradosome complex: enables, IDA PMID:19509288
- SKI complex: enables, IDA PMID:35120588

GO term: 3'-5' RNA helicase activity
Unwinding of an RNA helix in the 3' to 5' direction, driven by ATP hydrolysis.
Identifier: GO:0034458
Synonyms: 3' to 5' RNA helicase activity; ATP-dependent 3' to 5' RNA helicase activity; ATP-dependent 3'-5' RNA helicase activity
Parent terms: is a RNA helicase activity
